otosclerosis
Drosophila melanogaster, Alliance of Genome Resources disease annotations

An otitis interna characterized by isolated endochondral bone sclerosis of the labyrinthine capsule.

Identifier: DOID:12185
Synonyms: otoscleroses; otospongioses; otospongiosis; OTS
Parent terms: is a autosomal dominant disease; is a inner ear disease
Child terms with annotated genes: otosclerosis 11 (1)
Evidence codes: IEA electronic annotation

Associated genes (18):
- Spn28B (Serpin 28B): implicated via orthology, IEA based on AGT (Hsa)
- Spn88Ea (Serpin 88Ea): implicated via orthology, IEA based on AGT (Hsa)
- Spn88Eb (Serpin 88Eb): implicated via orthology, IEA based on AGT (Hsa)
- Spn47C (Serpin 47C): implicated via orthology, IEA based on AGT (Hsa)
- Spn27A (Serpin 27A): implicated via orthology, IEA based on AGT (Hsa)
- Hr96 (Hormone receptor-like in 96): implicated via orthology, IEA based on VDR (Hsa)
- Spn28Da (Serpin 28Da): implicated via orthology, IEA based on AGT (Hsa)
- dpp (decapentaplegic): implicated via orthology, IEA based on BMP4 (Hsa); IEA based on BMP2 (Hsa), BMP4 (Hsa)
- Spn55B (Serpin 55B): implicated via orthology, IEA based on AGT (Hsa)
- Spn28Db (Serpin 28Db): implicated via orthology, IEA based on AGT (Hsa)
- Spn53F (Serpin 53F): implicated via orthology, IEA based on AGT (Hsa)
- nec (necrotic): implicated via orthology, IEA based on AGT (Hsa)
- Spn38F (Serpin 38F): implicated via orthology, IEA based on AGT (Hsa)
- FoxL1 (Forkhead box L1): implicated via orthology, IEA based on foxl1 (Dre)
- Spn42Dd (Serpin 42Dd): implicated via orthology, IEA based on AGT (Hsa)
- Spn43Aa (Serpin 43Aa): implicated via orthology, IEA based on AGT (Hsa)
- Spn31A (Serpin 31A): implicated via orthology, IEA based on AGT (Hsa)
- Spn28F (Serpin 28F): implicated via orthology, IEA based on AGT (Hsa)
